# IRE1-mediated unfolded protein response

Organism: Candidozyma auris
Source: Gene Ontology annotations
Aspect: biological process
Evidence codes: IEA electronic annotation

The series of molecular signals mediated by the endoplasmic reticulum stress sensor IRE1 (Inositol-requiring transmembrane kinase/endonuclease). Begins with activation of IRE1 in response to endoplasmic reticulum (ER) stress, and ends with regulation of a downstream cellular process, e.g. transcription. One target of activated IRE1 is the transcription factor HAC1 in yeast, or XBP1 in mammals; IRE1 cleaves an intron of a mRNA coding for HAC1/XBP1 to generate an activated HAC1/XBP1 transcription factor, which controls the up regulation of UPR-related genes. At least in mammals, IRE1 can also signal through additional intracellular pathways including JNK and NF-kappaB.

Genes annotated directly (2):
- B9J08_001611: acts upstream of or within, IEA
- B9J08_002819: acts upstream of or within, IEA

Identifier: GO:0036498
Synonyms: endoplasmic reticulum unfolded protein response; IRE1 signaling; IRE1 branch of UPR; UPR signaling by IRE1 stress sensor
Parent terms: is a endoplasmic reticulum unfolded protein response
